Organism: Caenorhabditis elegans
Source: Gene Ontology annotations
Aspect: biological process
Evidence codes: IMP mutant phenotype

Genes annotated directly (1):
- lin-59 (putative histone-lysine N-methyltransferase lin-59): involved in, IMP PMID:10511553

GO term: ectodermal cell fate specification
The cell fate determination process that results in a cell becoming becomes capable of differentiating autonomously into an ectoderm cell in an environment that is neutral with respect to the developmental pathway; upon specification, the cell fate can be reversed.
Identifier: GO:0001715
Synonyms: ectoderm cell fate specification
Parent terms: is a cell fate specification; part of ectodermal cell fate commitment
